TAF5L (Homo sapiens): relations recorded in curated interaction databases

TAF5L interacts with AK6 (HPRD) [PMID 9674425, 11406595, 11564863, 12601814]; ALOX15B (IntAct/BioGRID) [PMID 28514442, 33961781]; ANXA7 (IntAct/BioGRID) [PMID 21900206]; ATXN7 (IntAct/BioGRID) [PMID 15932940, 24981860]; ATXN7L2 (BioGRID) [PMID 24981860]; ATXN7L3 (IntAct/BioGRID) [PMID 18206972, 24981860, 26186194, 27601583, 28514442, 33961781]; CCL3 (BioGRID) [PMID 33961781]; CCNF (BioGRID) [PMID 33729478]; CCT2 (BioGRID) [PMID 33961781]; CDC5L (IntAct) [PMID 20467437]; CDH23 (BioGRID) [PMID 33961781]; CDKN1A (IntAct/BioGRID) [PMID 21900206]; CEBPE (IntAct/BioGRID) [PMID 20211142]; CLASP2 (BioGRID) [PMID 35271311]; CSRNP1 (BioGRID) [PMID 33961781]; CTLA4 (BioGRID) [PMID 33961781]; DNASE1L1 (BioGRID) [PMID 33961781]; EDC4 (BioGRID) [PMID 24981860]; ELAVL1 (BioGRID) [PMID 19322201]; ELF4 (IntAct/BioGRID) [PMID 35140242]; ENY2 (BioGRID) [PMID 24981860, 35271311]; ESR1 (IntAct/BioGRID) [PMID 31527615]; ESR2 (BioGRID) [PMID 29509190]; EZH2 (BioGRID) [PMID 30779601]; FBXO38 (BioGRID) [PMID 30804394].
TAF5L interacts with FOXO3 (IntAct/BioGRID) [PMID 25609649]; FOXR2 (IntAct/BioGRID) [PMID 26186194, 28514442, 33961781]; H2AX (IntAct/BioGRID) [PMID 21900206]; H2BC10 (BioGRID) [PMID 34079125]; H2BC4 (BioGRID) [PMID 34079125]; H2BC6 (BioGRID) [PMID 34079125]; H2BC7 (BioGRID) [PMID 34079125]; H2BC8 (BioGRID) [PMID 34079125]; H3-4 (BioGRID) [PMID 20850016]; H4C1 (BioGRID) [PMID 30804502]; H4C11 (BioGRID) [PMID 30804502]; H4C12 (BioGRID) [PMID 30804502]; H4C13 (BioGRID) [PMID 30804502]; H4C14 (BioGRID) [PMID 30804502]; H4C15 (BioGRID) [PMID 30804502]; H4C16 (BioGRID) [PMID 30804502]; H4C2 (BioGRID) [PMID 30804502]; H4C3 (BioGRID) [PMID 30804502]; H4C4 (BioGRID) [PMID 30804502]; H4C5 (BioGRID) [PMID 30804502]; H4C6 (BioGRID) [PMID 30804502]; H4C8 (BioGRID) [PMID 30804502]; H4C9 (BioGRID) [PMID 30804502]; HECW2 (BioGRID) [PMID 24163370]; HFE (BioGRID) [PMID 33961781].
TAF5L interacts with HNF4A (IntAct/BioGRID) [PMID 35140242]; HNRNPH1 (BioGRID) [PMID 26760575]; HS1BP3 (BioGRID) [PMID 33961781]; JAZF1 (IntAct) [PMID 35016035]; KAT14 (BioGRID) [PMID 24981860]; KAT2A (IntAct/DIP/BioGRID/HPRD) [PMID 10373431, 11406595, 12660246, 20946988, 24981860, 31753913]; KAT2B (IntAct/BioGRID/HPRD) [PMID 9674425, 9885574, 10373431, 11564863, 12601814, 24981860 and 1 more]; KLF6 (IntAct/BioGRID) [PMID 35140242]; KLF8 (IntAct/BioGRID) [PMID 35140242]; KPNA1 (BioGRID) [PMID 33961781]; LSM11 (BioGRID) [PMID 22939629]; MAD2L2 (BioGRID) [PMID 30154076]; MAX (DIP) [PMID 12660246]; MBIP (BioGRID) [PMID 24981860]; MKI67 (IntAct/BioGRID) [PMID 26949251]; MYC (IntAct/BioGRID) [PMID 30415952, 35140242]; MYCL (IntAct/BioGRID) [PMID 28514442, 33961781]; MYOD1 (IntAct/BioGRID) [PMID 35140242]; NOTCH2 (BioGRID) [PMID 33961781]; PCDH20 (IntAct/BioGRID) [PMID 28514442, 33961781]; PCDHB3 (BioGRID) [PMID 33961781]; PCDHGB5 (BioGRID) [PMID 33961781]; PLAC1 (IntAct/BioGRID) [PMID 26186194, 28514442, 33961781]; PLEKHA4 (BioGRID) [PMID 31091453]; PRAMEF9 (BioGRID) [PMID 33961781].
TAF5L interacts with RLN1 (BioGRID) [PMID 33961781]; SCGB2A2 (BioGRID) [PMID 33961781]; SERPINB2 (IntAct/BioGRID) [PMID 28514442, 33961781]; SF3B3 (BioGRID/HPRD) [PMID 11406595, 11564863, 12601814, 35271311]; SF3B5 (BioGRID) [PMID 35271311]; SGF29 (IntAct/BioGRID) [PMID 20850016, 24981860, 26186194, 26496610, 28514442, 33961781]; SOX4 (IntAct/BioGRID) [PMID 35140242]; STAU1 (BioGRID) [PMID 30948266]; SUPT20H (BioGRID) [PMID 24981860, 33961781]; SUPT3H (IntAct/BioGRID/HPRD) [PMID 9674425, 10373431, 11406595, 11564863, 12601814, 24981860 and 2 more]; SUPT7L (BioGRID/HPRD) [PMID 11564863, 24981860]; TADA1 (IntAct/BioGRID/HPRD) [PMID 11564863, 24981860, 26186194, 28514442, 33961781]; TADA2A (BioGRID/HPRD) [PMID 9674425, 10373431, 24981860]; TADA2B (IntAct/BioGRID) [PMID 24981860, 26186194, 28514442, 33961781]; TADA3 (IntAct/BioGRID/HPRD) [PMID 9674425, 10373431, 11406595, 11564863, 22939629, 24981860 and 3 more]; TAF10 (IntAct/BioGRID/HPRD) [PMID 9674425, 10373431, 11406595, 11564863, 12601814, 17643375 and 2 more]; TAF12 (BioGRID/HPRD) [PMID 9674425, 11406595, 11564863, 12601814, 24981860, 33961781 and 1 more]; TAF2 (IntAct/HPRD) [PMID 10373431, 11406595, 12601814]; TAF4 (IntAct/HPRD) [PMID 10373431, 11406595, 12601814]; TAF5 (IntAct/HPRD) [PMID 10373431, 11406595, 12601814]; TAF6 (HPRD) [PMID 11406595, 12601814]; TAF6L (IntAct/BioGRID/HPRD) [PMID 9674425, 11406595, 11564863, 12601814, 24981860, 28514442 and 1 more]; TAF9 (BioGRID/HPRD) [PMID 9674425, 11406595, 11564863, 12601814, 24981860]; TAF9B (IntAct/BioGRID) [PMID 24981860, 26186194, 28514442, 33961781]; TBP (BioGRID) [PMID 35271311].
TAF5L interacts with TERF2IP (BioGRID) [PMID 34079125]; TFR2 (BioGRID) [PMID 33961781]; TIPARP (BioGRID) [PMID 35439318]; TNIP2 (BioGRID) [PMID 27609421]; TP53 (BioGRID) [PMID 18250150]; TP53BP1 (IntAct/BioGRID) [PMID 29656893]; TRIM25 (BioGRID) [PMID 29117863]; TRRAP (IntAct/BioGRID/HPRD) [PMID 10373431, 11406595, 11564863, 12601814, 24981860, 35271311]; TSC22D1 (IntAct/BioGRID) [PMID 21900206]; TTR (IntAct/BioGRID) [PMID 21900206]; TUBB3 (IntAct/BioGRID) [PMID 28514442]; TUBB8 (IntAct/BioGRID) [PMID 26186194, 28514442, 33961781]; USP22 (IntAct/BioGRID) [PMID 19615732, 24981860, 35271311]; USP27X (BioGRID) [PMID 24981860]; USP51 (BioGRID) [PMID 24981860]; WDR37 (BioGRID) [PMID 24981860]; YEATS2 (BioGRID) [PMID 24981860]; YTHDC1 (BioGRID) [PMID 34048709]; ZMYM2 (BioGRID) [PMID 32891193]; ZZZ3 (BioGRID) [PMID 24981860].
TAF5L is affected by zinc atom (IntAct) [PMID 9603525, 10373431, 10591645, 11406595, 11564863, 14681455 and 12 more].
TAF5L is in a complex with ADA (CORUM) [PMID 26468280]; ATXN7 (IntAct/CORUM) [PMID 9603525, 10373431, 10591645, 11406595, 11564863, 12601814 and 15 more]; ATXN7L1 (CORUM) [PMID 26468280]; ATXN7L2 (CORUM) [PMID 26468280]; ATXN7L3 (IntAct/CORUM) [PMID 9603525, 10373431, 10591645, 11406595, 11564863, 14681455 and 14 more]; BRCA1 (CORUM) [PMID 16260778]; ENY2 (IntAct/CORUM) [PMID 9603525, 10373431, 10591645, 11406595, 11564863, 14681455 and 13 more]; KAT2A (IntAct/CORUM) [PMID 9603525, 10373431, 10591645, 11406595, 11564863, 12601814 and 17 more]; KAT2B (IntAct/CORUM) [PMID 9674425, 9880483, 9885574, 10637607, 11564863, 14681455 and 13 more]; MSH2 (CORUM) [PMID 16260778]; MSH6 (CORUM) [PMID 16260778]; SAP130 (CORUM) [PMID 18838386]; SF3B3 (IntAct/CORUM) [PMID 9603525, 10373431, 10591645, 11564863, 12601814, 14681455 and 13 more]; SF3B5 (IntAct) [PMID 11564863, 14681455, 15115762, 18206972, 18250150, 18936164 and 8 more]; SGF29 (IntAct/CORUM) [PMID 11564863, 14681455, 15115762, 18206972, 18250150, 18838386 and 10 more]; SUPT20H (IntAct/CORUM) [PMID 11564863, 14681455, 15115762, 18206972, 18250150, 18838386 and 10 more]; SUPT3H (IntAct/CORUM) [PMID 9603525, 9674425, 9880483, 9885574, 10373431, 10591645 and 22 more]; SUPT7L (IntAct/CORUM) [PMID 11564863, 14681455, 15115762, 18206972, 18250150, 18838386 and 10 more]; TADA1 (IntAct/CORUM) [PMID 11564863, 14681455, 15115762, 18206972, 18250150, 18838386 and 9 more]; TADA2A (IntAct/CORUM) [PMID 9674425, 9880483, 9885574, 10637607, 14681455, 17694077]; TADA2B (IntAct/CORUM) [PMID 11564863, 14681455, 15115762, 18206972, 18250150, 18838386 and 10 more]; TADA3 (IntAct/CORUM) [PMID 9603525, 9674425, 9880483, 9885574, 10373431, 10591645 and 22 more]; TAF10 (IntAct/CORUM) [PMID 9603525, 9674425, 9880483, 9885574, 10373431, 10591645 and 22 more]; TAF12 (IntAct/CORUM) [PMID 9603525, 9674425, 9880483, 9885574, 10373431, 10591645 and 21 more]; TAF13 (CORUM) [PMID 10591645].
TAF5L is in a complex with TAF2 (IntAct/CORUM) [PMID 9603525, 10373431, 10591645, 11406595, 12601814, 14681455 and 4 more]; TAF4 (IntAct/CORUM) [PMID 9603525, 10373431, 10591645, 11406595, 12601814, 14681455 and 4 more]; TAF5 (IntAct/CORUM) [PMID 9603525, 10373431, 10591645, 11406595, 12601814, 14681455 and 4 more]; TAF6 (IntAct/CORUM) [PMID 9603525, 10373431, 10591645, 11406595, 12601814, 14681455 and 4 more]; TAF6L (IntAct/CORUM) [PMID 9603525, 9674425, 9880483, 9885574, 10373431, 10591645 and 20 more]; TAF7 (IntAct/CORUM) [PMID 9603525, 10373431, 10591645, 11406595, 12601814, 14681455 and 4 more]; TAF9 (IntAct/CORUM) [PMID 9603525, 9674425, 9880483, 9885574, 10373431, 10591645 and 22 more]; TAF9B (CORUM) [PMID 15899866, 26468280]; TRRAP (IntAct/CORUM) [PMID 9603525, 9674425, 9880483, 9885574, 10373431, 10591645 and 22 more]; USP22 (IntAct/CORUM) [PMID 9603525, 10373431, 10591645, 11406595, 11564863, 14681455 and 14 more].